Organism: Rattus norvegicus
Source: Gene Ontology annotations
Aspect: biological process
Evidence codes: IBA biological aspect of ancestor; IDA direct assay; IEA electronic annotation; IEP expression pattern; IMP mutant phenotype; ISO sequence orthology; ISS sequence or structural similarity

Genes annotated directly (30):
- Akap6 (A-kinase anchoring protein 6): involved in, IMP (occurs in fetal cardiomyocyte) PMID:16177794
- Akt1 (AKT serine/threonine kinase 1): involved in, IDA PMID:12084817; ISO
- Avp (arginine vasopressin): involved in, IMP PMID:17395547
- Avpr1a (arginine vasopressin receptor 1A): involved in, IMP PMID:17395547
- Cd38 (CD38 molecule): involved in, IMP PMID:18719074
- Cfl1 (cofilin 1): involved in, IMP PMID:24093776
- Cntf (ciliary neurotrophic factor): involved in, IDA PMID:11771938
- Commd5 (COMM domain containing 5): involved in, IDA PMID:12620924
- Cyba (cytochrome b-245 alpha chain): involved in, IMP PMID:8798532
- Dnph1 (2'-deoxynucleoside 5'-phosphate N-hydrolase 1): involved in, IDA PMID:17234634
- Ep300 (EP300 lysine acetyltransferase): involved in, IMP PMID:15593114
- Extl3 (exostosin-like glycosyltransferase 3): involved in, IDA PMID:10753861
- Flt4 (Fms related receptor tyrosine kinase 4): involved in, IDA PMID:7898938
- Hbegf (heparin-binding EGF-like growth factor): involved in, IDA PMID:11956950
- Igf1 (insulin-like growth factor 1): involved in, IDA PMID:15544842; IMP PMID:16869890
- Igfbp1 (insulin-like growth factor binding protein 1): involved in, IEP PMID:1705004
- Il9 (interleukin 9): involved in, IDA PMID:7966560
- Il9r (interleukin 9 receptor): involved in, IDA PMID:7966560
- Map2k5 (mitogen activated protein kinase kinase 5): involved in, IMP PMID:15623435
- Mtpn (myotrophin): involved in, IDA PMID:18693253
- Ncoa3 (nuclear receptor coactivator 3): involved in, IMP PMID:21454665
- Ngf (nerve growth factor): involved in, IDA PMID:18973572
- Ptk2 (protein tyrosine kinase 2): involved in, IMP PMID:16923336; IEA
- Ptk2b (protein tyrosine kinase 2 beta): involved in, IMP PMID:15158121; IEA
- Rhoa (ras homolog family member A): involved in, IMP PMID:17537920; IEP PMID:17562852
- Rptor (regulatory associated protein of MTOR, complex 1): involved in, IBA; IEA; ISO
- Sgk1 (serum/glucocorticoid regulated kinase 1): involved in, IDA PMID:15795328
- Slc9a1 (solute carrier family 9 member A1): involved in, IMP PMID:19687166
- Ucn (urocortin): involved in, IDA PMID:15694367
- Uts2r (urotensin 2 receptor): involved in, IMP PMID:15549273

Genes annotated directly: involved in, ISS; ISO (11):
- Hyal1 (hyaluronidase 1)
- Klhl22 (kelch-like family member 22)
- Pabir1 (PP2A Aalpha (PPP2R1A) and B55A (PPP2R2A) interacting phosphatase regulator 1)
- Tgfb2 (transforming growth factor, beta 2)
- Erbb2 (erb-b2 receptor tyrosine kinase 2)
- Hdgfl2 (HDGF like 2)
- Hpn (hepsin)
- Sdcbp (syndecan binding protein)
- Psmd10 (proteasome 26S subunit, non-ATPase 10)
- Csnk2a1 (casein kinase 2 alpha 1)
- Cib1 (calcium and integrin binding 1)

Genes annotated directly: involved in, ISS; IEA; ISO (5):
Cdkn2aip, Supv3l1, Zfp639, Ncbp1, Slc44a4

Genes annotated directly: involved in, IEA; ISO (11):
- Cxcl16 (C-X-C motif chemokine ligand 16)
- Ddx49 (DEAD-box helicase 49)
- Exosc2 (exosome component 2)
- Exosc4 (exosome component 4)
- Exosc9 (exosome component 9)
- Ino80 (INO80 complex ATPase subunit)
- Krt17 (keratin 17)
- Lgi1 (leucine-rich, glioma inactivated 1)
- Mmp14 (matrix metallopeptidase 14)
- Sfrp2 (secreted frizzled-related protein 2)
- Tead1 (TEA domain transcription factor 1)

Genes annotated directly: involved in, ISO (25):
- Acsl4 (acyl-CoA synthetase long-chain family member 4)
- Adam10 (ADAM metallopeptidase domain 10)
- Adam17 (ADAM metallopeptidase domain 17)
- Armc12 (armadillo repeat containing 12)
- Brat1 (BRCA1-associated ATM activator 1)
- Cdc42 (cell division cycle 42)
- Cep43 (centrosomal protein 43)
- Crk (CRK proto-oncogene, adaptor protein)
- Ddx3x (DEAD-box helicase 3, X-linked)
- Derl2 (derlin 2)
- Egfr (epidermal growth factor receptor)
- Eif4g1 (eukaryotic translation initiation factor 4 gamma 1)
- Eif4g2 (eukaryotic translation initiation factor 4, gamma 2)
- H3f3a (H3.3 histone A)
- H3f3b (H3.3 histone B)
- H3f3l1 (H3.3 histone like 1)
- Nrg1 (neuregulin 1)
- Sfn (stratifin)
- Sfrp1 (secreted frizzled-related protein 1)
- Slc25a33 (solute carrier family 25 member 33)
- Sphk1 (sphingosine kinase 1)
- Taf9b (TATA-box binding protein associated factor 9b)
- Tgfbr1 (transforming growth factor, beta receptor 1)
- Trim32 (tripartite motif-containing 32)
- Yap1 (Yes1 associated transcriptional regulator)

Genes annotated directly: acts upstream of or within, ISO (8):
Bcl2, Cryaa, F2, Hemk2, Kdm2b, Mfsd2a, Mir155, Mir21

Further genes annotated to more specific terms (114):
Adcy10, Adnp, Adrb1, Afdn, Anapc2, Apoe, Arhgap32, Bcl11a, Bdnf, Bmpr2, Cacng7, Ccn4, Cdh2, Cdh4, Cpne5, Cpne6, Cpne9, Crabp2, Ctnnd2, Cxcl12, Cxcr4, Cyfip1, Dbn1, Dcx, Ddx39b,
Disc1, Dock4, Dscam, Edn1, Efna5, Eif2b2, Fdps, Fn1, Fxn, Gdi1, Golga4, Gsk3b, Hamp, Hnrnpk, Ilk, Islr, Islr2, Ist1, Itsn2, Jup, L1cam, Limk1, Lpar3, Lrp1, Macf1,
Map1b, Map3k13, Mapt, Mecp2, Megf8, Mir19a, Mir19b1, Mir19b2, Mir222, Mtor, Mul1, Myo5b, Ndel1, Nedd4l, Nr3c1, Nrp1, Ntn1, Ntrk3, Pafah1b1, Pak1, Parp2, Picalm, Pin1, Plaa, Pou4f2,
Prkn, Pum2, Rasal1, Reg1a, Rims1, Rims2, Rnd2, Rnf157, Rpl4, Rtn4, Rufy3, Sema4d, Sema5a, Sema7a, Sh3glb1, Shtn1, Sirt1, Slc23a2, Slc25a4, Smad7, Smurf1, Srf, Syt1, Syt17, Syt2,
Syt3, Syt4, Tnfrsf12a, Trip10, Trpc5, Trpv2, Twf2, Unc13a, Vegfa, Vim, Wnt3, Wnt3a, Wnt5a, Zfyve27

GO term: positive regulation of cell growth
Any process that activates or increases the frequency, rate, extent or direction of cell growth.
Identifier: GO:0030307
Synonyms: up regulation of cell growth; up-regulation of cell growth; upregulation of cell growth
Parent terms: is a regulation of cell growth; is a positive regulation of growth; is a positive regulation of cellular process
Regulates: positively regulates cell growth
Child terms with annotated genes: positive regulation of axon extension (57); positive regulation of collateral sprouting (14); positive regulation of sprouting of injured axon (4); positive regulation of cell growth involved in cardiac muscle cell development (19); positive regulation of chondrocyte hypertrophy (1); positive regulation of dendrite extension (31)
